Organism: Homo sapiens
Source: ChEA3 tissue library, fibroblast
Content: genes co-expressed with the factor in samples of this tissue

Co-expressed genes (300):
KCNK2, SASH1, RASSF8, ARHGAP21, VGLL3, TGFBR3, SETD7, NR1D2, FBN1, ESYT2, PLPP3, JAK1, SNX9, SPAG9, ADCY7, ZBTB38, BMPER, ADAMTSL1, ATP11B, FRMD6, STAG1, UBL3, PSD3, GREM1, MYO1D,
NRP1, MBNL1, GBE1, CYBRD1, ARHGAP35, PRRX1, KIF13A, CLMP, SETX, ZHX3, AHNAK2, EMP1, NEK7, PTGFR, PAM, VSTM4, MED13L, ZFP91, GREM2, ARHGAP29, TMEM119, NRN1, HIVEP2, AHR, NOTCH2,
PCGF5, MYO1B, CD109, SWAP70, ERBIN, HTRA1, PALM2AKAP2, BMP2K, LTBP2, MAP3K2, METRNL, ISLR, SERTAD2, ADAMTS6, DDR2, MDFIC, XG, AHNAK, IRX1, RBMS1, SLFN5, PLEKHG4, HOXD8, LAMA4, DPY19L1,
FBXL3, PEAK1, FKBP9, SEMA3C, DNAJC13, LNPEP, DPYD, SLIT3, TMEM43, CCDC80, FAM20B, PDGFRA, GNG12, RAD23B, MALT1, SGCD, SYNJ2, CNTN3, SLK, RAB23, MAN1A1, LIMA1, TEAD1, ATL3, ITGBL1,
MFAP5, ATP8B2, ANTXR2, DOCK7, HIPK3, NFIX, ANKIB1, EHBP1, APPL2, LOX, GLS, PDE8A, NCOA3, DOCK10, GPR68, SOCS5, PCNX1, RECK, POGLUT3, IQGAP1, ASAP2, FN1, ZMYND11, SMARCA2, NDNF,
FYN, TRIO, DAB2, NRIP1, FLRT2, RGMB, RBL2, TRAK1, MAP4K4, MYOF, EDEM3, PTPN21, TRAM2, CAST, SPIRE1, FOSL2, THBS2, EBF3, CYP1B1, DSE, BPNT2, HOXD4, MTCL1, TENM2, PDS5A,
FAM120A, CLIP1, HDLBP, SEL1L, EGFR, TRPM7, ATP8B1, ARHGAP12, AKAP11, ZHX1, LRRN4CL, HECTD1, HOXC8, TLN2, IRX5, PURB, ARFGEF2, ZNFX1, CDH11, CYTH3, OSBPL8, ANO6, PTPN14, HECW2, TRIP12,
IGFBP3, WIPF1, WDFY3, SEPTIN11, AKT3, HOXC4, TBC1D5, ARHGEF12, MYO1E, MXRA5, NFKB1, MYCBP2, NIBAN1, PDE4DIP, MAPK1, CNST, PDZRN3, MBD2, LRRK2, SH3D19, DENND5A, MAP4K5, TAOK1, PBRM1, HIF1A,
RALGPS2, SNX29, ALPK2, TGFBR2, FBLN2, MEDAG, PPFIBP1, NT5E, TAFA5, C11orf87, ITPRIPL2, FARP2, CDK14, CD68, LMO7, EVC, GRIA3, HSPB7, EPG5, MED13, ROCK2, HOXC6, UTRN, BACE1, DCAF6,
SP3, RAPH1, VIM, UTP25, PRKAA1, AFF4, TIPARP, ADAM12, SLC25A43, YAP1, ERCC6, SAMTOR, PICALM, KCNQ5, EN1, RNF19A, RNF213, DST, FNDC3B, MTURN, MAML2, APLP2, TRPS1, PTPRM, FGF2,
COL8A1, CRYBG3, FSTL1, FAM13B, RCAN2, SHISAL1, AP4E1, SYNE1, SAP30L, EFR3A, CCBE1, MAP3K3, CCDC93, KCNS2, KITLG, HYCC1, COL12A1, TBCEL, SLC30A1, RABGEF1, BNC1, CAMSAP2, RANBP9, ITGA4, PDGFRB,
TTC7A, CDON, TMEM47, ATP10A, XPOT, IL1R1, ALDH1L2, ZBTB47, SNX18, AC009336.19, OSBPL3, RABGAP1, NCKAP1, AP000769.1, STXBP5, AHRR, KDM1B, SACS, FAM180A, SLC16A7, LRRFIP2, CH17-472G23.4, SOS2, SLC5A3, FAT4

Transcription factor: NR3C1 (nuclear receptor subfamily 3 group C member 1)
